Gene list: Familial Nonmedullary Thyroid Cancer
Species: Homo sapiens
Database: Harmonizome dataset DisGeNET Gene-Disease Associations
Link: https://www.disgenet.org/browser/0/1/0/C3501844
Set type: disease
Association: gene-disease associations curated from genetic association studies
Measurement: genetic association by data aggregation from genome-wide association and other genetic association studies

Genes (19):
- BEGAIN (brain enriched guanylate kinase associated)
- DYNC1H1 (dynein cytoplasmic 1 heavy chain 1)
- PPP2R5C (protein phosphatase 2 regulatory subunit B'gamma)
- LARP7 (La ribonucleoprotein 7, transcriptional regulator)
- CCDC6 (coiled-coil domain containing 6)
- PRKAR1A (protein kinase cAMP-dependent type I regulatory subunit alpha)
- WDR20 (WD repeat domain 20)
- RET (ret proto-oncogene)
- HABP2 (hyaluronan binding protein 2)
- DIO3 (iodothyronine deiodinase 3)
- SNAI1 (snail family transcriptional repressor 1)
- WARS1 (tryptophanyl-tRNA synthetase 1)
- BRAF (B-Raf proto-oncogene, serine/threonine kinase)
- DICER1 (dicer 1, ribonuclease III)
- ZEB2 (zinc finger E-box binding homeobox 2)
- SNAI2 (snail family transcriptional repressor 2)
- NKX2-1 (NK2 homeobox 1)
- ZEB1 (zinc finger E-box binding homeobox 1)
- C14orf93 (chromosome 14 open reading frame 93)
